Organism: Homo sapiens
Source: Probes & Drugs

Targets (17):
- RORC (RAR related orphan receptor C): biochemical pActivity 5.48
- MAPT (microtubule associated protein tau): biochemical pActivity 4.4
- HTT (huntingtin): biochemical pActivity 5.75
- KDM4E (lysine demethylase 4E): biochemical pActivity 4.55
- TSHR (thyroid stimulating hormone receptor): biochemical pActivity 4.7
- TDP1 (tyrosyl-DNA phosphodiesterase 1): biochemical pActivity 4.0
- PAX8 (paired box 8): cellular pActivity 6.06
- TP53 (tumor protein p53): biochemical pActivity 6.2
- LEF: biochemical pActivity 5.6
- ALDH1A1 (aldehyde dehydrogenase 1 family member A1): biochemical pActivity 4.6
- NPSR1 (neuropeptide S receptor 1): biochemical pActivity 5.7
- PDLIM7 (PDZ and LIM domain 7): cellular pActivity 5.92
- POLB (DNA polymerase beta): biochemical pActivity 4.0
- HSF1 (heat shock transcription factor 1): cellular pActivity 5.64
- LMNA (lamin A/C): biochemical pActivity 6.05
- HPGD (15-hydroxyprostaglandin dehydrogenase): biochemical pActivity 4.5
- HSD17B10 (hydroxysteroid 17-beta dehydrogenase 10): biochemical pActivity 4.5

Compound: CIL56
